Congenital anomalies of intestine
Homo sapiens, Enrichr library PheWeb 2019

Set type: genes mapped to variants associated with a trait
Resource: http://pheweb.sph.umich.edu/

Genes (13):
- AC020922.1
- COL8A1 (collagen type VIII alpha 1 chain)
- DCDC2C (doublecortin domain containing 2C)
- EGLN3 (egl-9 family hypoxia inducible factor 3)
- GMCL1 (germ cell-less 1, spermatogenesis associated)
- GRIN3A (glutamate ionotropic receptor NMDA type subunit 3A)
- KIF12 (kinesin family member 12)
- KMT5C (lysine methyltransferase 5C)
- MTRNR2L11 (MT-RNR2 like 11 (pseudogene))
- PRRX1 (paired related homeobox 1)
- RBBP6 (RB binding protein 6, ubiquitin ligase)
- TUT7 (terminal uridylyl transferase 7)
- XXYLT1 (xyloside xylosyltransferase 1)
